GO term: cAMP/PKA signal transduction
Species: Sus scrofa
Database: Gene Ontology annotations
Description: An intracellular signaling cassette that starts with production of cyclic AMP (cAMP) by adenylate cyclase (either transmembrane or soluble), which activates protein kinase A, and ends with activation of downstream effectors such as the transcription factor CREB that further transmit the signal within the cell.
Identifier: GO:0141156
Synonyms: cAMP/PKA signaling cassette
Parent terms: is a intracellular signaling cassette
Aspect: biological process
Evidence codes: IBA biological aspect of ancestor; IEA electronic annotation

Genes annotated directly (1):
- CREB1 (cAMP responsive element binding protein 1): involved in, IBA; IEA

Genes annotated directly: involved in, IEA (9):
- AKAP12 (A-kinase anchoring protein 12)
- CREBBP (CREB binding protein)
- EDN1 (endothelin 1)
- EDNRA (endothelin receptor type A)
- EZR (ezrin)
- MROH2B (maestro heat like repeat family member 2B)
- SCN11A (sodium voltage-gated channel alpha subunit 11)
- SRCAP (Snf2 related CREBBP activator protein)
- ZDHHC18 (zinc finger DHHC-type palmitoyltransferase 18)
